GO term: phagophore assembly site
Species: Canis lupus familiaris
Database: Gene Ontology annotations
Description: Punctate structures proximal to the endoplasmic reticulum which are the sites where the Atg machinery assembles upon autophagy induction.
Identifier: GO:0000407
Synonyms: PAS
Parent terms: is a cellular anatomical structure; part of cytoplasm
Child terms with annotated genes: phagophore assembly site membrane (17)
Aspect: cellular component
Evidence codes: IBA biological aspect of ancestor; IEA electronic annotation

Genes annotated directly (1):
- ATG14 (autophagy related 14): is active in, IEA

Genes annotated directly: is active in, IBA | located in, IEA (11):
ATG101, ATG2A, ATG2B, ATG3, ATG9B, BECN2, PIK3C3, SNX7, ULK1, ULK2, ULK3

Genes annotated directly: located in, IEA (19):
BCAS3, ATG13, WIPI1, SNX30, WDR45B, VMP1, RB1CC1, ATG9A, BECN1, WDR45, NBR1, ZFYVE1, STX12, PHAF1, WIPI2, ILRUN, ATG7, SQSTM1, TAX1BP1

Further genes annotated to more specific terms (5):
- ATG12 (autophagy related 12)
- ATG16L1 (autophagy related 16 like 1)
- ATG5 (autophagy related 5)
- RAB33B (RAB33B, member RAS oncogene family)
- STBD1 (starch binding domain 1)
